ClinVar Gene-Phenotype Associations
Organism: Homo sapiens
Source: Harmonizome
SNP-phenotype associations curated by ClinVar users from various sources

## Marshall syndrome
Genes: COL11A1

## Hajdu-Cheney syndrome
OMIM mapping confirmed by DO. [SN]. (Human Disease Ontology, DOID_2736)
Genes: NOTCH2

## Spastic paraplegia 4, autosomal dominant
Genes: SPAST

## Erythrocytosis, familial, 2
Genes: VHL

## Noonan syndrome 3
Genes: KRAS

## 3-methylglutaconic aciduria with deafness, encephalopathy, and Leigh-like syndrome
Genes: SERAC1

## Nuclearly-encoded mitochondrial complex V (ATP synthase) deficiency 2
Genes: TMEM70

## Karak syndrome
Genes: PLA2G6

## Bardet-Biedl syndrome 9
Genes: BBS9

## Loeys-Dietz syndrome 1
Genes: TGFBR1

## Aicardi Goutieres syndrome 4
Genes: RNASEH2A

## Hereditary diffuse gastric cancer
Genes: CDH1

## Adams-Oliver syndrome 4
Genes: EOGT

## BRACHYDACTYLY, TYPE A1, C
Genes: GDF5

## Deafness, autosomal recessive 18
Genes: USH1C

## Cataract, membranous
Genes: CRYGS

## Boucher Neuhauser syndrome
Genes: PNPLA6

## Bartter syndrome, type 3, with hypocalciuria
Genes: CLCNKB

## Severe congenital neutropenia 6, autosomal recessive
Genes: JAGN1

## Complement factor d deficiency
Genes: CFD

## Facial dysmorphism, immunodeficiency, livedo, and short stature
Genes: POLE

## Myopathy, areflexia, respiratory distress, and dysphagia, early-onset
Genes: MEGF10

## Nonsyndromic Deafness
An auditory system disease that is associated with permanent hearing loss caused by damage to structures in the inner ear and/or the middle ear, which is not associated with other signs and symptoms. (Human Disease Ontology, DOID_0050563)
Genes: COL11A2

## Epidermolysis bullosa simplex, autosomal recessive 2
Genes: DST

## Rett syndrome, congenital variant
Genes: FOXG1

## Myd88 deficiency
Pyogenic bacterial infection due to MyD88 deficiency is a primary immunodeficiency characterized by increased susceptibility to pyogenic bacterial infections, including invasive pneumococcal, invasive staphylococcal and pseudomonas disease. (Orphanet Rare Disease Ontology, Orphanet_183713)
Genes: MYD88

## Nager syndrome
Nager syndrome, also called Nager acrofacial dysostosis (NAFD) is a congenital malformation syndrome characterized by mandibulofacial dystosis (malar hypoplasia, micrognathia, external ear malformations) and variable preaxial limb defects. (Orphanet Rare Disease Ontology, Orphanet_245)
Genes: SF3B4

## Pyogenic arthritis, pyoderma gangrenosum and acne
Genes: PSTPIP1

## Myopathy with lactic acidosis, hereditary
Genes: ISCU

## Combined malonic and methylmalonic aciduria
Genes: ACSF3

